Organism: Homo sapiens
Source: DoRothEA
Confidence scale: A (highest, curated) to E (lowest, predicted from motifs or co-expression)

Confidence A, negative mode of regulation (2):
BTRC, DACH1

Confidence A, positive mode of regulation (25):
- CCN1 (cellular communication network factor 1)
- BGLAP (bone gamma-carboxyglutamate protein)
- MYC (MYC proto-oncogene, bHLH transcription factor)
- COL7A1 (collagen type VII alpha 1 chain)
- PTHLH (parathyroid hormone like hormone)
- AHR (aryl hydrocarbon receptor)
- MET (MET proto-oncogene, receptor tyrosine kinase)
- RUNX1T1 (RUNX1 partner transcriptional co-repressor 1)
- EPO (erythropoietin)
- TNFRSF11B (TNF receptor superfamily member 11b)
- BAMBI (BMP and activin membrane bound inhibitor)
- ZFP36 (ZFP36 zinc finger CCCH-type)
- FSTL3 (follistatin like 3)
- JUN (Jun proto-oncogene, AP-1 transcription factor subunit)
- SERPINE1 (serpin family E member 1)
- TNC (tenascin C)
- APOC3 (apolipoprotein C3)
- IHH (Indian hedgehog signaling molecule)
- FSHB (follicle stimulating hormone subunit beta)
- NKX2-5 (NK2 homeobox 5)
- CDKN2B (cyclin dependent kinase inhibitor 2B)
- TGFB1 (transforming growth factor beta 1)
- SMAD7 (SMAD family member 7)
- POR (cytochrome p450 oxidoreductase)
- CDKN1A (cyclin dependent kinase inhibitor 1A)

Transcription factor: SMAD4 (SMAD family member 4)
